Relations of Homo sapiens MMP21 in MSigDB transcription factor motif sets, through Pathway Commons

MMP21 has its expression controlled by HNF1A; LEF1; TCF4.